Relations of Homo sapiens KRTAP10-1 in curated interaction databases, through Pathway Commons

KRTAP10-1 interacts with ADAMTSL4 (BioGRID) [PMID 25416956, 32296183]; AEN (BioGRID) [PMID 25416956]; AMMECR1 (BioGRID) [PMID 26871637]; ATP23 (BioGRID) [PMID 32296183]; AVPI1 (BioGRID) [PMID 25416956]; BAHD1 (BioGRID) [PMID 25416956]; BCL6B (BioGRID) [PMID 25416956]; C17orf50 (BioGRID) [PMID 32296183]; C22orf39 (BioGRID) [PMID 32296183]; CAMK1G (BioGRID) [PMID 32296183]; CARD9 (BioGRID) [PMID 25416956]; CATSPER1 (BioGRID) [PMID 25416956, 32296183]; CBX2 (BioGRID) [PMID 25416956]; CHIC2 (BioGRID) [PMID 25416956]; CHRD (BioGRID) [PMID 25416956]; CLPP (BioGRID) [PMID 32296183]; CRCT1 (BioGRID) [PMID 32296183]; CREB5 (BioGRID) [PMID 25416956, 32296183]; CTSZ (BioGRID) [PMID 32296183]; CXCL16 (BioGRID) [PMID 25416956]; CYSRT1 (BioGRID) [PMID 32296183]; DAAM2 (BioGRID) [PMID 25416956]; DEFB112 (BioGRID) [PMID 32296183]; DHX57 (BioGRID) [PMID 25416956]; DKK1 (IntAct/BioGRID) [PMID 25416956, 31515488].
KRTAP10-1 interacts with DOCK2 (BioGRID) [PMID 25416956]; ECE1 (BioGRID) [PMID 25416956]; FAM76B (BioGRID) [PMID 25416956]; FBXO34 (BioGRID) [PMID 32296183]; FCHO1 (BioGRID) [PMID 32296183]; FUCA2 (BioGRID) [PMID 32296183]; GLRX3 (BioGRID) [PMID 25416956, 32296183]; HOXA1 (BioGRID) [PMID 25416956, 32296183]; HOXA9 (BioGRID) [PMID 32296183]; HPCAL1 (BioGRID) [PMID 25416956]; HSD3B7 (BioGRID) [PMID 25416956]; KRTAP1-1 (BioGRID) [PMID 32296183]; KRTAP1-3 (BioGRID) [PMID 32296183]; KRTAP10-3 (BioGRID) [PMID 25416956]; KRTAP10-8 (BioGRID) [PMID 32296183]; KRTAP12-1 (BioGRID) [PMID 25416956]; KRTAP13-3 (BioGRID) [PMID 32296183]; KRTAP2-3 (BioGRID) [PMID 25416956, 32296183]; KRTAP2-4 (BioGRID) [PMID 25416956, 32296183]; KRTAP21-2 (BioGRID) [PMID 32296183]; KRTAP26-1 (BioGRID) [PMID 25416956]; KRTAP3-2 (BioGRID) [PMID 25416956, 32296183]; KRTAP3-3 (BioGRID) [PMID 32296183]; KRTAP4-11 (BioGRID) [PMID 32296183]; KRTAP4-12 (BioGRID) [PMID 25416956, 32296183].
KRTAP10-1 interacts with KRTAP4-2 (BioGRID) [PMID 25416956, 32296183]; KRTAP4-4 (BioGRID) [PMID 32296183]; KRTAP5-1 (BioGRID) [PMID 32296183]; KRTAP5-6 (BioGRID) [PMID 25416956]; KRTAP5-7 (BioGRID) [PMID 32296183]; KRTAP5-9 (BioGRID) [PMID 25416956, 32296183]; KRTAP9-2 (BioGRID) [PMID 25416956, 32296183]; KRTAP9-3 (BioGRID) [PMID 32296183]; KRTAP9-4 (BioGRID) [PMID 25416956]; LCE1A (BioGRID) [PMID 32296183]; LCE1B (IntAct/BioGRID) [PMID 25416956, 29892012, 31515488, 32296183]; LCE1C (BioGRID) [PMID 32296183]; LCE1D (BioGRID) [PMID 32296183]; LCE1E (BioGRID) [PMID 32296183]; LCE1F (BioGRID) [PMID 32296183]; LCE2A (BioGRID) [PMID 32296183]; LCE2C (BioGRID) [PMID 32296183]; LCE3A (BioGRID) [PMID 32296183]; LCE3B (BioGRID) [PMID 32296183]; LCE3C (BioGRID) [PMID 32296183]; LCE3D (BioGRID) [PMID 32296183]; LCE3E (BioGRID) [PMID 25416956, 32296183]; LCE4A (BioGRID) [PMID 32296183]; LCE5A (BioGRID) [PMID 32296183]; LINGO1 (BioGRID) [PMID 32296183].
KRTAP10-1 interacts with MAPKBP1 (BioGRID) [PMID 25416956]; MEOX2 (BioGRID) [PMID 25416956]; MOBP (BioGRID) [PMID 25416956, 26871637]; MRPL12 (BioGRID) [PMID 32296183]; NBPF19 (BioGRID) [PMID 32296183]; NECTIN2 (BioGRID) [PMID 25416956]; NKD1 (BioGRID) [PMID 32296183]; NLK (BioGRID) [PMID 32296183]; NOTCH2NLA (BioGRID) [PMID 25416956, 32296183]; NPDC1 (BioGRID) [PMID 25416956]; NR1D2 (BioGRID) [PMID 32296183]; NR4A1 (BioGRID) [PMID 25416956]; NR4A3 (BioGRID) [PMID 32296183]; NUFIP2 (BioGRID) [PMID 32296183]; OTX1 (BioGRID) [PMID 25416956, 32296183]; PID1 (BioGRID) [PMID 25416956]; PIN1 (BioGRID) [PMID 25416956]; PLLP (BioGRID) [PMID 32296183]; POM121L8P (BioGRID) [PMID 25416956]; POU4F2 (BioGRID) [PMID 32296183]; PPARA (BioGRID) [PMID 32296183]; PRKAG1 (BioGRID) [PMID 32296183]; PRM2 (BioGRID) [PMID 25416956]; PRPF31 (BioGRID) [PMID 25416956, 25910212]; RNF8 (BioGRID) [PMID 32296183].
KRTAP10-1 interacts with RSPO2 (BioGRID) [PMID 25416956]; SH3GLB2 (BioGRID) [PMID 32296183]; SHFL (BioGRID) [PMID 25416956]; SLC23A1 (BioGRID) [PMID 25416956]; SLC6A20 (BioGRID) [PMID 25416956]; SMCP (BioGRID) [PMID 32296183]; SPATA24 (BioGRID) [PMID 32296183]; SPATA3 (BioGRID) [PMID 32296183]; SPATA8 (BioGRID) [PMID 25416956, 32296183]; SPRY1 (IntAct/BioGRID) [PMID 25416956, 31515488, 32296183]; SPRY2 (BioGRID) [PMID 25416956]; TNP2 (BioGRID) [PMID 32296183]; TRIM42 (BioGRID) [PMID 32296183]; TSPAN4 (BioGRID) [PMID 32296183]; TULP3 (BioGRID) [PMID 25416956]; WT1 (IntAct/BioGRID) [PMID 27229929]; ZBTB24 (BioGRID) [PMID 25416956]; ZNF101 (BioGRID) [PMID 25416956]; ZNF124 (BioGRID) [PMID 25416956]; ZNF138 (BioGRID) [PMID 32296183]; ZNF264 (IntAct/BioGRID) [PMID 25416956, 31515488]; ZNF286A (BioGRID) [PMID 25416956]; ZNF329 (BioGRID) [PMID 25416956]; ZNF417 (BioGRID) [PMID 25416956]; ZNF433 (BioGRID) [PMID 25416956].
KRTAP10-1 interacts with ZNF438 (BioGRID) [PMID 32296183]; ZNF439 (BioGRID) [PMID 25416956]; ZNF440 (BioGRID) [PMID 25416956]; ZNF559 (IntAct/BioGRID) [PMID 25416956, 29892012, 31515488]; ZNF572 (BioGRID) [PMID 25416956]; ZNF581 (BioGRID) [PMID 25416956]; ZNF587 (BioGRID) [PMID 25416956]; ZNF625 (BioGRID) [PMID 32296183]; ZNF664 (BioGRID) [PMID 32296183]; ZNF768 (BioGRID) [PMID 32296183]; ZNF785 (BioGRID) [PMID 25416956]; ZSCAN12 (BioGRID) [PMID 25416956]; ZSCAN26 (BioGRID) [PMID 25416956].